# PD232371

Organism: Homo sapiens
Source: Probes & Drugs

Targets (8):
- ATM (ATM serine/threonine kinase): biochemical pActivity 4.4
- GLA (galactosidase alpha): biochemical pActivity 5.9
- HPGD (15-hydroxyprostaglandin dehydrogenase): biochemical pActivity 4.6
- HTT (huntingtin): biochemical pActivity 4.6
- IMPA1 (inositol monophosphatase 1): biochemical pActivity 4.7
- LEF: biochemical pActivity 5.0
- LMNA (lamin A/C): biochemical pActivity 4.95
- RORC (RAR related orphan receptor C): biochemical pActivity 5.15
